# regulation of ventricular cardiac muscle cell membrane depolarization

Organism: Canis lupus familiaris
Source: Gene Ontology annotations
Aspect: biological process
Evidence codes: IEA electronic annotation

Any process that modulates the establishment or extent of a membrane potential in the depolarizing direction away from the resting potential in a ventricular cardiomyocyte.

Genes annotated directly: involved in, IEA (4):
- SCN5A (sodium voltage-gated channel alpha subunit 5)
- CAV3 (caveolin 3)
- SCN3B (sodium voltage-gated channel beta subunit 3)
- SMAD7 (SMAD family member 7)

Identifier: GO:0060373
Synonyms: regulation of ventricular cardiomyocyte membrane depolarization
Parent terms: is a regulation of membrane depolarization
